GO term: ionotropic glutamate receptor signaling pathway
Species: Sus scrofa
Database: Gene Ontology annotations
Description: The series of molecular signals initiated by glutamate binding to a glutamate receptor on the surface of the target cell, followed by the movement of ions through a channel in the receptor complex, and ending with the regulation of a downstream cellular process, e.g. transcription.
Identifier: GO:0035235
Synonyms: ionotropic glutamate receptor signalling pathway
Parent terms: is a glutamate receptor signaling pathway; is a ligand-gated ion channel signaling pathway
Child terms with annotated genes: NMDA selective glutamate receptor signaling pathway (1); AMPA selective glutamate receptor signaling pathway (1)
Aspect: biological process
Evidence codes: IBA biological aspect of ancestor; IEA electronic annotation; ISS sequence or structural similarity

Genes annotated directly (3):
- GRIN3A (glutamate ionotropic receptor NMDA type subunit 3A): involved in, IBA
- GRIN3B (glutamate ionotropic receptor NMDA type subunit 3B): involved in, IBA
- APP (amyloid beta precursor protein): involved in, ISS

Genes annotated directly: involved in, IEA (14):
- GRIA1 (glutamate ionotropic receptor AMPA type subunit 1)
- GRIA2 (glutamate ionotropic receptor AMPA type subunit 2)
- GRIA3 (glutamate ionotropic receptor AMPA type subunit 3)
- GRIA4 (glutamate ionotropic receptor AMPA type subunit 4)
- GRID1 (glutamate ionotropic receptor delta type subunit 1)
- GRID2 (glutamate ionotropic receptor delta type subunit 2)
- GRIK2 (glutamate ionotropic receptor kainate type subunit 2)
- GRIK3 (glutamate ionotropic receptor kainate type subunit 3)
- GRIK5 (glutamate ionotropic receptor kainate type subunit 5)
- GRIN1 (glutamate ionotropic receptor NMDA type subunit 1)
- GRIN2A (glutamate ionotropic receptor NMDA type subunit 2A)
- GRIN2B (glutamate ionotropic receptor NMDA type subunit 2B)
- GRIN2C (glutamate ionotropic receptor NMDA type subunit 2C)
- GRIN2D (glutamate ionotropic receptor NMDA type subunit 2D)

Further genes annotated to more specific terms (2):
- ADRB2 (adrenoceptor beta 2)
- NLGN1 (neuroligin 1)
